# CD4 receptor binding

Organism: Macaca mulatta
Source: Gene Ontology annotations
Aspect: molecular function
Evidence codes: IBA biological aspect of ancestor; IEA electronic annotation; ISS sequence or structural similarity

Binding to a CD4, a receptor found on the surface of T cells, monocytes and macrophages.

Genes annotated directly (7):
- CD22 (CD22 molecule): enables, IBA; IEA
- CD74 (CD74 molecule): enables, IEA
- IL16 (interleukin 16): enables, IBA; IEA
- LCK (LCK proto-oncogene, Src family tyrosine kinase): enables, IEA
- PLSCR1 (phospholipid scramblase 1): enables, ISS
- PLSCR4 (phospholipid scramblase 4): enables, IEA
- SPG21 (SPG21 abhydrolase domain containing, maspardin): enables, IBA

Identifier: GO:0042609
Parent terms: is a signaling receptor binding
